Heart - Atrial Appendage Female 20-29
Homo sapiens, Enrichr library GTEx Tissues V8 2023

Set type: genes expressed above or below average in a tissue or tissue sample
Resource: https://gtexportal.org/home/

Up-regulated or higher (100):
CPNE5, PLA2G5, CASQ2, GRXCR2, NDUFB1, HHATL, CLGN, WNK2, NMRK2, RD3L, CRIP2, NRTN, FITM2, SBK2, B3GALT2, CSDC2, RYR2, GJA5, RBM20, ITGB1BP2, OR10P1, COXFA4, FBXO40, OTOGL, CIB2,
ACTC1, NDUFA8, MYL7, SGCG, C14orf180, NKX2-6, LPAR3, NEBL, PAM, SCN5A, SLC4A3, GJD2, PXDNL, HCN4, MTUS2, TMT1B, CORIN, SMPX, NDUFA1, ADAMTS7, EDA, CCDC141, SHD, TNNI3K, VWDE,
LAPTM4B, ADRB1, KCNIP2, SBK3, HSPB3, FAM216B, CYCS, GATA4, MYOZ2, SLC41A1, PRKAG2, MYLK3, NKX2-5, TBX20, MYH6, OR8B8, ASPG, DKK3, GPD1L, TMEM178B, C6, BCO2, MYBPHL, RABGAP1L, MLYCD,
TNNT2, MYBPC3, TMEM182, BMP10, NDUFAB1, FGF12, DAND5, ADGRD1, WASHC2A, MYZAP, MDH1, EIF1B, TBX5, ALPK2, UQCRB, RILPL1, PKP2, TECRL, NPPA, HRC, WNT9B, PDHA1, DHRS7C, SLC25A4, MYL4
